Relations of Homo sapiens ACBD6 in MSigDB transcription factor motif sets, through Pathway Commons

ACBD6 has its expression controlled by E2F1; E2F4; RB1; STAT4; STAT6; TFDP1; TFDP2.